Mizuhopecten yessoensis: curated Gene Ontology annotations
Source: UniProt-GOA
Evidence codes: ISS sequence or structural similarity

plasma membrane (cellular component, GO:0005886)
- SCOP2 (Rhodopsin, G0-coupled): located in, ISS
- SCOP1 (Rhodopsin, GQ-coupled): located in, ISS
